Set: hsa-miR-4767
Species: Homo sapiens
Database: Harmonizome dataset TargetScan Predicted Conserved microRNA Targets
Link: http://www.targetscan.org/cgi-bin/targetscan/vert_70/targetscan.cgi?mirg=hsa-miR-4767
Set type: microRNA
Association: target gene-microRNA associations predicted using conserved miRNA seed sequences
Measurement: association by computational motif search

Genes (12):
- CLDN5 (claudin 5)
- TLX3 (T cell leukemia homeobox 3)
- ATF7 (activating transcription factor 7)
- FNDC10 (fibronectin type III domain containing 10)
- CRISPLD2 (cysteine rich secretory protein LCCL domain containing 2)
- ZEB2 (zinc finger E-box binding homeobox 2)
- OPRL1 (opioid related nociceptin receptor 1)
- CAMK2G (calcium/calmodulin dependent protein kinase II gamma)
- TFAP2B (transcription factor AP-2 beta)
- TBX1 (T-box transcription factor 1)
- NRG2 (neuregulin 2)
- KDM6B (lysine demethylase 6B)
